# nuclear RNA-directed RNA polymerase complex

Organism: Mus musculus
Source: Gene Ontology annotations
Aspect: cellular component
Evidence codes: IBA biological aspect of ancestor

A complex required for RNAi mediated heterochromatin assembly. In S. pombe this contains RNA-directed RNA polymerase, a putative helicase and a protein containing a pap25 associated domain.

Genes annotated directly (1):
- Znfx1 (zinc finger, NFX1-type containing 1): part of, IBA

Identifier: GO:0031380
Synonyms: RDRC
Parent terms: is a RNA-directed RNA polymerase complex; is a nuclear protein-containing complex
